Organism: Homo sapiens
Source: Harmonizome dataset InterPro Predicted Protein Domain Annotations
Set type: protein domain
Association: protein-protein domain associations by sequence similarity to domain signatures
Measurement: association by computational motif search

Genes (38):
APEH APMAP EGF ELP1 HHIP HHIPL1 HHIPL2 LDLR LRP1 LRP1B LRP2 LRP4 LRP5 LRP5L LRP6 LRP8 NHLRC1 NHLRC2 NHLRC3 NHLRC4 NID1 NID2 PAM PON1 PON2
PON3 RGN ROS1 SORL1 TENM1 TENM3 TENM4 TRIM2 TRIM3 TRIM32 TRIM56 TRIM71 VLDLR

Gene set: Six-bladed beta-propeller, TolB-like
Link: https://www.ebi.ac.uk/interpro/entry/IPR011042
